GO term: cinnamyl-alcohol dehydrogenase activity
Species: Arabidopsis thaliana
Database: Gene Ontology annotations
Description: Catalysis of the reaction: cinnamyl alcohol + NADP+ = cinnamaldehyde + NADPH + H+. Also acts on coniferyl alcohol, sinapyl alcohol and 4-coumaryl alcohol.
Identifier: GO:0045551
Parent terms: is a oxidoreductase activity, acting on the CH-OH group of donors, NAD or NADP as acceptor
Aspect: molecular function
Evidence codes: IBA biological aspect of ancestor; IDA direct assay; IEA electronic annotation; IMP mutant phenotype; ISS sequence or structural similarity

Genes annotated directly (14):
- CAD3 (cinnamyl alcohol dehydrogenase homolog 3): enables, IDA PMID:14745009; IEA; IBA
- CAD2 (cinnamyl alcohol dehydrogenase homolog 2): enables, IDA PMID:14745009; IEA; IBA
- CAD9 (cinnamyl alcohol dehydrogenase 9): enables, IMP PMID:16832689; IEA; ISS; IBA
- ATCAD4 (GroES-like zinc-binding alcohol dehydrogenase family protein): enables, IMP PMID:12805615; IDA PMID:14745009; IEA; IBA
- ELI3-1 (cinnamyl alcohol dehydrogenase 7): enables, IDA PMID:14745009; IDA PMID:30126866; IEA; IBA
- ELI3-2 (cinnamyl alcohol dehydrogenase 8): enables, IDA PMID:14745009; IEA; IBA
- CAD6 (cinnamyl alcohol dehydrogenase 6): enables, IEA; ISS; IBA
- AT5G44380 (FAD-binding Berberine family protein): enables, IBA
- AT1G30760 (FAD-binding Berberine family protein): enables, IDA PMID:26037923; IBA
- CAD1: enables, IEA; ISS
- AT5G44400 (FAD-binding Berberine family protein): enables, IBA
- CAD5 (cinnamyl alcohol dehydrogenase 5): enables, IMP PMID:12805615; IDA PMID:14745009; IEA; IBA
- MEE23 (FAD-binding Berberine family protein): enables, IDA PMID:26037923; IBA
- AT5G44390 (FAD-binding Berberine family protein): enables, IBA
